Disease: retinitis pigmentosa 77
Species: Homo sapiens
Database: Alliance of Genome Resources disease annotations
Description: A retinitis pigmentosa that has material basis in mutation in the REEP6 gene on chromosome 19p13.
Identifier: DOID:0080350
Synonyms: REEP6-RELATED CONDITION; REEP6-RELATED DISORDERS; RP77
Parent terms: is a autosomal recessive disease; is a retinitis pigmentosa
Evidence codes: IAGP association of genotype and phenotype; IEA electronic annotation

Associated genes (1):
- REEP6 (receptor accessory protein 6): implicated via orthology, IEA based on Reep6 (Mmu) | implicated, IAGP
